Organism: Danio rerio
Source: Alliance of Genome Resources curated wild-type expression
Aspect: zebrafish anatomy

Genes expressed here (10):
- crhbp (corticotropin releasing hormone binding protein): (Adult, RNA in situ) PMID:17436299
- prok2 (prokineticin 2): (Adult, RNA in situ) PMID:20102264
- hrh3 (histamine receptor H3): (Adult, RNA in situ) PMID:32743878
- kiss1ra (KISS1 receptor a): (Adult, immunohistochemistry) PMID:31471710
- fosab (Fos proto-oncogene, AP-1 transcription factor subunit b): (Adult, RNA in situ) PMID:28502661
- crhb (corticotropin releasing hormone b): (Adult, RNA in situ) PMID:17436299
- dre-mir-222 (microRNA 222): (Adult, RNA in situ) PMID:17711588
- gad1b (glutamate decarboxylase 1b): (Adult, RNA in situ) PMID:19673006
- calb2b (calbindin 2b): (Adult, immunohistochemistry) PMID:16320255
- dre-mir-221 (microRNA 221): (Adult, RNA in situ) PMID:17711588

Structure: supracommissural nucleus of ventral telencephalon
Periventricular nucleus which is contiguous with the caudal part of the dorsal nucleus of the ventral telencephalon and the postcommissural nucleus. From Neuroanatomy of the Zebrafish Brain.
Identifier: ZFA:0000689
Synonyms: area ventralis telencephali, nucleus supracommissuralis; supracommissural nucleus of V
Parent terms: is a periventricular nucleus of ventral telencephalon
